# Dppa2 (developmental pluripotency associated 2)

Organism: Mus musculus
Source: ChIP-Atlas target genes
Method: ChIP-seq peaks within 1 kb of the transcription start site, averaged over public experiments; at most 1,000 genes are listed

Genes ranked by mean peak score (1000):
Sfi1 Sspn Erdr1x Fut8 Dux Mov10l1 Tm2d1 Krtap4-16 Krtap28-13 Patj Sack1f Tex12 Slc27a2 Chn2 Cpm H2-Q9 H2-Q7 H2-T7 Cep78 Grtp1 Rrs1 Tomm20l Asmt Grin1 Slc35e3
Ddx4 Mmp15 Ppm1h Tmem250 Fut2b Hsf5 Mocs3 Dpm1 Tbc1d30 Nfia Snta1 Ube2h Mtln Bfsp1 Dusp26 Abcc12 St6galnac3 Gpam Gmeb2 Myo5c Lipo2 H2-T13 Kbtbd13 Hs6st3 Bean1
Cnnm1 Cspg4b Cpsf6 Pms1 Ormdl1 St8sia6 Plcb1 Nlgn2 Prr18 Nkain2 Ccdc3 Igsf11 Lhcgr Hapstr2 Ankrd29 B3glct Ctcfl Aff2 Htra4 Tafa5 Gfra4 Prkcz Hecw2 Shisa6 Hoxd1
Epm2a Kcna3 Nalcn Slc16a12 Barhl2 Ube2d1 Ppp1r14c Popdc1 Mtarc2 Map7d2 Rab26 P2rx5 Rab3ip Dazl Fam174b Ttpa Colgalt2 Nell2 Ice1 Slc2a13 Slc29a4 Htra3 Ddx43 Dock9 H2-Q8
H2-Q6 Tent4b R3hcc1 Actr3b Rnf152 Clstn2 D430041D05Rik Atrn Wbp2nl Trub2 Celsr1 Fgfbp3 Atp8a1 Rapgef5 Clip4 Amph Tmem267 Phactr2 Wscd1 Lrp11 Frmd5 1700067K01Rik Sycp1 Tspan12 Slc26a4
Nexmif Chrna7 Atp2b3 Itprid2 Slc44a5 Scube1 Adam23 Tmod2 Rundc3b Zfp978 Ogfrl1 Tmem117 Prickle1 Zswim7 Ttc19 Krt7 Dnajc1 Ca7 Olfm1 Lama1 Prima1 Ephx4 Cdc25b Bend7 Sycp2
Snph Homer2 Miga1 Bicdl1 Prex2 Spint1 Vsx1 Pde11a Cldn34c1 Galnt9 Wdr4 Tmprss12 Arhgap44 Kcnc1 Hs3st4 Gldc Ociad2 Pip5k1b Reep2 Chgb B3galt1 Lypd6b 2810459M11Rik St3gal6 Mael
Camk2b Fzd9 Dennd4c Reep1 Cmpk2 Ank1 Tlcd3a Mast1 Ikzf1 Foxe3 Lgi3 Gltpd2 Camsap3 Fignl2 Rnf228 Abr Map10 Dtna Plpp6 Spata6l Syt12 Rps6ka2 Nefh Ap1b1 Eif2ak3
Adcy6 Lama3 Gnmt Gpr25 Rims3 Pcgf5 Prr23a1 Mixl1 Lrrc10b Frmd4b Bdnf Perp Rims4 Sema5b Rnf225 Bsn Entrep2 Slc22a23 Nup107 Dgki Adamts8 Kctd1 Hsd17b4 Foxi3 Marveld2
Hsd11b2 Rhot1 C2cd4a Ttc3 Pigp Map3k5 1700001O22Rik Kcns3 Cdh4 Stum Dab2ip Tspyl3 Tlcd5 Stk38l Ppa2 Adcyap1r1 Grip1 Kcnq3 Rb1cc1 Pls1 Tdrd1 Slc10a4 Popdc3 Or2i1 Dscam
Cpsf1 Igfbp2 Afg2b Rab15 Anks1b Fzd6 Dact2 Adamts18 Psmc2 Otud7a Dnajc2 Deptor Mal2 Mettl24 Dapk1 Sncaip Ddn Cox18 Kl Slc24a3 Pdzrn3 Rasgef1a Cyp2u1 Kcnc3 Erich2
Atmin Phf10 Ksr2 Prrg3 Zdbf2 Uggt2 Rgs7 Fjx1 Sh3gl2 Elac1 Sfrp5 Nptxr Adcy9 Prkar2b Shtn1 Brsk2 4930447C04Rik Strbp Secisbp2l Plbd1 Fndc3a Galnt6 Exoc6 Sanbr Zdhhc2
Sohlh2 C130074G19Rik Adamts20 Cnnm3 Galr3 Aldh5a1 4933428G20Rik Prr23a2 Galnt2 Usp13 Polr1f Stk31 Pkdrej Cdk5r1 Ugt8a Trim44 Nrg2 Hoxd13 Fam78b Tmem74b Sirpa Plaat5 Tmem181a Panx1 1110032F04Rik
Snx16 Habp4 E130308A19Rik Cdyl2 Acot5 Foxl3 Syce1 Pde1b Emilin3 Tmem229b Fstl4 Asap2 Mysm1 Nudt10 Gpr27 Rtl6 Kank4 Wasf3 Kcnk6 Igf2r Krt71 Ahr Urgcp Tcf15 Kcnk4
Vstm2l Ckap2 Pde10a Grm6 Ankrd44 Klhl23 Pld6 Ttc9 Tmem245 Rbm47 Hnrnph1 Erfe Kcnh1 Gm5784 Chsy3 Sh3bgrl2 Glo1 Tmem178 Nt5c2 Cdh1 Des Ttc14 Cecr2 Tdrd6 Wnk2
Ttll8 Adcy2 Mesp2 Nrxn1 Ret Pacs2 Eri3 Ube2v2 Gpr135 Ryr2 Cds1 Itgb4 Tgif2 C2cd4b Rnf187 Zc3hav1l Npr1 Herpud1 Cyrib Tars3 Cep170b Igdcc3 Srgap1 Scand1 Cnbd2
Serpine2 C1ql4 Oxt Mtmr7 Fgfr4 Tmtc1 Lrrc47 Ercc6l2 Cpxm2 Pakap Espn Ccnj Macrod2 Mppe1 Pomgnt2 Gbx2 Btbd6 Nudt11 Elavl2 Mcat Dmrt3 Gm2237 Galnt3 Ccdc185 Spdya
Ermp1 Dnajc6 Ctnnd2 Catsperz Atp9a Alkal2 Cdc50b Dzip1 Or2bd2 Zfp119b Lonrf2 Cabp7 Zfp523 Arl4c Rassf5 Ablim1 Kcnip1 Vsig10 Pygo1 Asnsd1 Asdurf Pnpla8 Mfsd6 Slc25a21 Arhgef26
Slc22a3 Pou4f2 Sec31b Ltbp1 Krt34 Maneal Gpr45 Vwa2 Zfp599 Stimate Kcnma1 Tmcc3 Slain1 Epc2 Ca2 Cadps2 Atp8b1 Acss2 Rhobtb3 Esyt2 Tcfl5 Sdr42e2 Syt7 Map3k9 Pm20d2
Dusp2 Npas2 Gm9222 Klf14 Htr7 Add2 Wwc1 Wt1 Prex1 Sybu Krt33a Pdzd2 Zfp2 Ptpn5 Lrp3 Mdm2 Cnih3 Agps Ust Smarca5 Npc1 Gsg1l Gpr160 Fam184a Rbm20
Pld5 Kbtbd6 Esx1 Prr16 Myo5b Stxbp6 Shroom3 Kcnb2 Acot6 Zfp385b Tex14 Rasgef1b Nkx2-4 Smco4 Pcsk6 Gm10406 Fnbp1l H2-T25 Extl3 Mgat3 Tdg Pdia5 H2-T27 Cdh22 Psmb11
Mtmr12 Fam78a Mapk14 Slc35f1 Zfp804a Hunk Fbxl7 Fam171a1 Idua Dgkq Thrb Hhex Nsfl1c Neto2 Ppl Sgsm1 Rtn1 Plxnd1 Vps4a Tbc1d2b Pick1 Pde8b Prkcb Pitpnm2 Itch
Gabra5 Kbtbd7 Slc68a2 Kcnq5 Cdr2 Tekt4 Sorcs1 Jhy Sprn Kiz Snx25 Kcng1 Akap7 Sowaha Dcbld1 Samd10 Nxn D930020B18Rik Usp43 Kcns2 Zfp664 Stxbp5 Ccdc92 Elovl7 Knop1
Kcnk1 Irak3 Iqck Slc35a3 Ankrd65 Fbxo21 Shisa2 Adamts19 Mnx1 Fam43b Zdhhc3 Tmem52 Tm7sf3 Exosc7 Dlx6 Begain Smtnl2 Bhlha9 Acer2 Xk Slc23a2 Nacc2 Gm17330 Gm17266 Xkr5
Lpcat1 Klhl40 Ffar4 Rab11fip3 Zfyve28 Igfbp3 Myo15b Fbrsl1 Yeats4 Trim7 Gnal Glrb Atxn7 Oxtr Mrs2 Top6bl Gm3739 Tdrp Scx Snap91 Krt33b Gfra3 Slc35g1 Prss56 P3h2
Whamm Ptger3 Rbm17 Pitx3 Plcg2 Map3k15 Larp1b Ccna1 Bex4 Syndig1l Mon2 Lat She Ilkap Zmynd19 Rnf103 Hps3 Larp6 Zbtb7c Gnaz Chrna3 Zfp996 Sbspon Ror2 Kcnq2
Gapvd1 Cyfip2 Ptprt Ramp1 Ltk Sdf4 B3galt6 Zfp598 Slc1a1 Epcam Chrna4 Kcnmb4 Foxf1 Cables1 Wnt5b Neurl1a Kcng2 Gdnf Ralgapb Zdhhc23 Cdc16 Rad54l2 Ncoa7 Glt1d1 Adam10
Aard Rap1gap Kat2b Ccnjl Crtac1 Col9a3 Pabpc1l2a Tnfaip8l3 Npepl1 Carnmt1 Dock7 C2cd4d Slc35f3 Depdc7 Txndc5 Papss2 Mcc Gas2 Fancf Pcdhac2 Trappc9 Sfrp1 Adcy7 Tbc1d8 Pced1b
Asic2 Amigo2 Tspan13 Speg Boll Plcl2 Phactr3 Pgap4 Msh4 Kcnn2 Pdpr Nup210 Dsg2 Cnr1 Rpn2 Rfk Nkd1 Mroh8 Isg20 Trank1 Syndig1 Spast 4930524B15Rik Pheta2 Mctp1
Phyhipl Fndc10 Efcc1 Arhgef7 Ankrd34b Zcchc7 Unc13b Fdx1 Shisal2b Rnf146 Ppp1r3d Fam217b Unc5d Sptbn2 Paqr9 Foxn2 Pdf Gsr Stac Papolb Cacna1a Specc1 Siah2 Ncoa3 Lrp12
Krtap2-20 Eogt Eng Ltb4r2 Sft2d3 Orc2 Map6d1 Apba2 Tubd1 Rps6kb1 Pcnx2 Parp12 Fem1al F8a B3gnt7 Tbc1d12 Taf7l2 Vldlr Klhl42 Elmo1 B4galt6 Plekha7 Ica1l Tesmin Prss39
Fthl17-ps1 Tbca Syt15 Pxmp2 Pole Ibtk Gpr62 Wipf1 Trhde Tmem163 Lysmd2 Rpap3 Hrh1 Krtap4-25 Pom121l2 Eid2b Xrn2 Tet2 Fgd4 Pogk Gdf1 Dmrtb1 Kcnd2 C1galt1 Ikzf3
Mrps24 Krtap4-20 Ampd3 Rasgef1c 9030624G23Rik Rnf2 Prr23a3 Cpox AU041133 Rap1gap2 Dmxl1 Cobl Zfp612 Sox30 Ppp2r5a Pbx3 Mboat2 Cmtm1 Gucy1a2 Adra1b Natd1 Trpc2 Vps13b Spata22 Aplp2
Ttc13 Tspyl5 Dennd2a Dcdc2c Cdan1 Arv1 Hook1 Fam181b Cpxm1 Itga9 Dpysl3 Acan Zhx2 Tcf24 Rimkla Rbm46 Btbd8 Pik3ap1 Fbxo39 Fbln7 Slc72a1 Macroh2a1 Garre1 Eid2 Dipk1c
Arhgap29 Npr2 Runx1t1 Mpnd Scai Prrg4 Prdm5 Mtg1 Mgat4a Trp53i11 Tmem158 Synm Slc25a31 Zdhhc18 Vwa8 Tarbp1 Gpbar1 Ext2 Lcmt2 Mapda Bcat1 Tcerg1l Npnt Lrfn5 Clstn1
Smim10l2a Dmrta1 Slc35d3 Mgat5b Meaf6 Lrrn4 Emx1 Xpo4 Ppp1r9a Aqp6 Sstr4 Rgs22 Nrbp2 Asxl3 Csgalnact2 D1Pas1 Cwh43 Susd4 Krtap4-1 Phf21b Gsc2 Fgf13 Crlf3 Slc6a11 Ptp4a1
Mafa Pde3b Ccser2 Slc30a9 Ptpn13 Limch1 Ldlrad3 Ism1 Celsr2 Pradc1 Gm3752 Fam163a Col23a1 Cct7 Vkorc1l1 Ube2ql1 Mroh5 Slc44a1 Gpc3 Ctsf Chpt1 Zyg11a Foxb2 Egr2 Prkg2
Pcolce2 Ndnf Myo1b Gnas Cnih1 Glcci1 Kcnj12 Thsd7a Sox18 Smad1 Ptges2 Krtap17-1 Sptb Lnpk Slc25a15 Prdm15 Ncald Amfr Ttc22 Tspan18 Kcnj11 Satb1 Hoxd9 Fam89a Mcrip2
Dock8 Acvr1c Tmeff1 Nbeal1 Kdm2a Amz1 Lamc1 Epop Tbx21 Cldn19 Tuba8 Stox2 Fgf12 Cfap99 Ttll3 Pard3 Mest Lrrc75b Edem3 Zfp12 Qpct Rgmb Mrpl40 Med12l Hira
Gars1 Fhdc1 Tmed8 Samd15 Dlgap1 Agrn Trpc3 Terb1 Krt4 Cyb561 Adamts17 Tlk2 Pxk Ptprn2 Lpar3 Gmcl1 Elfn2 Bod1 Vezt Pak6 Fgd6 Xylt1 Pkp1 Minpp1 H2-M3
